# YBX2 (Y-box binding protein 2)

Organism: Homo sapiens
Source: ChEA3 tissue library, other lower GI
Content: genes co-expressed with the factor in samples of this tissue

Co-expressed genes (300):
KRT20, ZG16, ACSS2, EPS8L3, CHAD, GPA33, KHK, MOGAT2, PTPRH, PRAP1, NGEF, VDR, CKMT1B, PFKFB4, MICALL2, C2CD2L, PCK1, CKMT1A, GSDMB, DQX1, FABP1, AQP7, C17orf78, FUT3, SMPD3,
NLRP6, MYO1A, DGAT1, TM6SF2, CES2, DHRS11, GSTA1, FBP1, ACOX2, GRAMD4, CDHR2, CIDEB, B3GALT5, PRKCD, RAPGEFL1, SLC25A5, TMEM253, PLCB3, MUC3A, CMBL, DPEP1, ANO9, MGAT4B, AKR1C3, SLC22A23,
SOWAHA, NHERF4, SLC7A9, EFHD2, SLC25A47P1, RETSAT, PCK2, DGKQ, MLXIPL, INAVA, MTMR11, MS4A10, OTOP2, CYP27A1, ACE, HHLA2, ANPEP, NCR2, MYO15B, CYP2J2, CTD-2085J24.5, SLC17A4, CLDN15, HECTD3, NR1I2,
NAALADL1, CTSZ, ZBTB7B, CAMK2G, ABCG2, G6PC1, SLC28A1, CREB3L3, SOWAHB, UBA7, PHGR1, LGALS4, CHP2, SLC5A11, CRYL1, CYP4F12, LCT, C1orf115, GGT6, IL17RE, DGKZ, AKR1B10, ANKRD9, IL32, KLF4,
TMPRSS2, SLC6A18, PRR15L, CGN, SDHA, SLC23A1, ATOH1, GNA11, PEPD, GDPD2, INPP5J, LRRC66, EPB41L3, CARD10, TFF3, GBA2, PTGR1, CDC42BPG, HEBP1, AOC1, ARHGEF16, ZNF488, ZNF511-PRAP1, BNIP5, PNLIPRP2,
KCNK5, GPT, PARP12, ACSS1, ALDOB, CYP3A4, FUT6, NHERF1, MYO1D, SMIM24, NAT8B, ARHGAP27, MISP, MEP1B, TMEM150B, VILL, GUCA2A, SYNPO, SLC5A9, SLC25A20, CDHR5, SEPHS2, TMEM82, EPS8L2, SLC6A19,
SPINK4, PLEKHS1, SERPINB1, EPB41L4B, ACO2, TRIM3, SCIN, TMEM176A, TNFRSF14, IFNLR1, CYP2D6, PLEKHA7, LMTK1, DDC, AMN, ADH1C, ACHE, CYP2S1, TMEM54, TRIM14, REEP6, TPRN, PLEKHG6, GHRH, CDK18,
ADTRP, SLC51B, CLRN3, GPD1, EXOC3L4, COL17A1, SLC5A1, TKFC, CYP2C18, DGKA, CAPN13, TMEM176B, TM4SF5, MTARC2, CLDN23, NDRG1, ENPEP, CHN2, HADHA, DOT1L, ST14, NHSL3, CDX2, LPCAT4, TTC22,
PLS1, ACAA2, GPAT3, AKAP1, SCP2, FA2H, NEURL3, CASP7, CHMP4B, VIL1, SDHB, MYO7B, ERICH4, TMEM74B, MIGA2, UQCRFS1, PRAG1, SEMA3B, OGDH, SCAMP5, SACK1E, MMP28, MNX1, PTK2B, MS4A18,
OSBPL7, MMP15, SDHD, SLC6A4, ALDH3A2, GPRIN2, ATP5MC3, TLDC2, TMEM171, RPS6KA1, USH1C, PBLD, MYO18A, GUCD1, FHIP1B, ACTG1P22, DNASE1, TNIK, SGK2, MYH14, UQCRC2, HKDC1, URAD, PPP1R14D, CDKN2B,
MOGAT3, EPCAM, NPC1L1, ABCG8, ENTPD8, VIPR1, KLC4, SLC39A5, DCAF11, HCG4P11, GFI1, MROH6, RMDN3, SLC1A7, AFG3L2, TSPAN8, MYO5B, HADHB, CCL15-CCL14, SFXN3, ACADS, AQP12A, FUCA1, ANO7, OTC,
GMDS, SLCO2B1, ATP1A1, CAT, SLC2A5, ENTPD6, SUCLG1, PTGER4, LPIN2, GHITM, ACOT7, CBR1, B3GNT7, CCL15, MAPK3, KDM5D, CPO, HLA-DRB1, P2RY2, CES3, RBP2, IDH3A, MPP1, CORO2A, ZER1
